GO term: heparin binding
Species: Gallus gallus
Database: Gene Ontology annotations
Description: Binding to heparin, a member of a group of glycosaminoglycans found mainly as an intracellular component of mast cells and which consist predominantly of alternating alpha-(1->4)-linked D-galactose and N-acetyl-D-glucosamine-6-sulfate residues.
Identifier: GO:0008201
Parent terms: is a glycosaminoglycan binding; is a sulfur compound binding
Aspect: molecular function
Evidence codes: IBA biological aspect of ancestor; IDA direct assay; IEA electronic annotation; IPI physical interaction; ISS sequence or structural similarity

Genes annotated directly (12):
- AGRN (agrin): enables, IDA PMID:8607994
- FGF1 (fibroblast growth factor 1): enables, ISS
- FGF2 (fibroblast growth factor 2): enables, IPI with heparin PMID:1647988; IPI with heparin (part of embryonic limb morphogenesis) PMID:3186711; IPI with heparin PMID:7601314
- FGFR1 (fibroblast growth factor receptor 1): enables, IEA; ISS
- FGFRL1 (fibroblast growth factor receptor-like 1): enables, IDA PMID:12813049; IEA
- IMPG1 (interphotoreceptor matrix proteoglycan 1): enables, IDA PMID:18786170
- LPL (lipoprotein lipase): enables, ISS; IEA
- NELL2 (neural EGFL like 2): enables, IDA PMID:22157752; IBA
- OVALX (ovalbumin-related protein X (SERPINB14C)): enables, IDA PMID:23615912
- PTN (pleiotrophin): enables, ISS
- PTPRS (protein tyrosine phosphatase, receptor type S): enables, IDA PMID:11865065; IDA PMID:17178832; IEA
- SPP1 (secreted phosphoprotein 1): enables, ISS

Genes annotated directly: enables, IBA (14):
- CCN3 (cellular communication network factor 3)
- COLQ (collagen like tail subunit of asymmetric acetylcholinesterase)
- CTGFL (connective tissue growth factor-like)
- CYR61 (cysteine rich angiogenic inducer 61)
- HRG (histidine rich glycoprotein)
- LOC423605 (protein NDNF-like)
- NELL1 (neural EGFL like 1)
- PRELP (proline and arginine rich end leucine rich repeat protein)
- SLIT1 (slit guidance ligand 1)
- SLIT3 (slit guidance ligand 3)
- SMOC1 (SPARC related modular calcium binding 1)
- SMOC2 (SPARC related modular calcium binding 2)
- WISP1 (WNT1 inducible signaling pathway protein 1)
- WISP2 (WNT1 inducible signaling pathway protein 2)

Genes annotated directly: enables, IEA (42):
- AOC1 (amine oxidase, copper containing 1)
- SFRP1 (secreted frizzled related protein 1)
- ALK (ALK receptor tyrosine kinase)
- FGFR4 (fibroblast growth factor receptor 4)
- ADAMTS5 (ADAM metallopeptidase with thrombospondin type 1 motif 5)
- RSPO3 (R-spondin 3)
- APP (amyloid beta precursor protein)
- CLEC3B (C-type lectin domain family 3 member B)
- APLP2 (amyloid beta precursor like protein 2)
- COL25A1 (collagen type XXV alpha 1 chain)
- RSPO2 (R-spondin 2)
- TF (transferrin (ovotransferrin))
- FBLN7 (fibulin 7)
- AAMP (angio associated migratory cell protein)
- ADAMTS15 (ADAM metallopeptidase with thrombospondin type 1 motif, 15)
- LIPI (lipase I)
- ADAMTS1 (ADAM metallopeptidase with thrombospondin type 1 motif 1)
- GPNMB (glycoprotein nmb)
- POSTN (periostin)
- MDK (midkine (neurite growth-promoting factor 2))
- HSD17B12 (hydroxysteroid (17-beta) dehydrogenase 12)
- LIPH (lipase H)
- LRPAP1 (LDL receptor related protein associated protein 1)
- CRISPLD2 (cysteine rich secretory protein LCCL domain containing 2)
- PTCH1 (patched 1)
- PTPRC (protein tyrosine phosphatase, receptor type C)
- PCOLCE2 (procollagen C-endopeptidase enhancer 2)
- PCSK6 (proprotein convertase subtilisin/kexin type 6)
- FGF10 (fibroblast growth factor 10)
- BMP4 (bone morphogenetic protein 4)
- VEGFA (vascular endothelial growth factor A)
- CHRD (chordin)
- THBS1 (thrombospondin 1)
- PDCD5 (programmed cell death 5)
- ZNF207 (zinc finger protein 207)
- MSTN (myostatin)
- APOB (apolipoprotein B)
- REG4A (regenerating family member 4A)
- COL5A1 (collagen type V alpha 1 chain)
- FURIN (furin, paired basic amino acid cleaving enzyme)
- APOA5 (apolipoprotein A5)
- FBN1 (fibrillin 1)

Genes annotated directly: enables, IBA; IEA (6):
SLIT2, EVA1C, IMPG2, ECM2, HBEGF, ADGRG1
